Organism: Mus musculus
Source: miEAA, GO Annotations indirect mature

microRNAs (16):
mmu-miR-17-5p, mmu-miR-1b-5p, mmu-miR-223-3p, mmu-miR-26a-5p, mmu-miR-3057-5p, mmu-miR-324-3p, mmu-miR-329-3p, mmu-miR-362-3p, mmu-miR-466b-3p, mmu-miR-466c-3p, mmu-miR-466f-3p, mmu-miR-466i-3p, mmu-miR-466m-3p, mmu-miR-466o-3p, mmu-miR-466p-3p, mmu-miR-5098

microRNA set: peripheral nervous system neuron axonogenesis (GO:0048936)
